Organism: Homo sapiens
Source: Alliance of Genome Resources disease annotations
Evidence codes: IAGP association of genotype and phenotype; IEA electronic annotation

Associated genes (1):
- DHDDS (dehydrodolichyl diphosphate synthase subunit): implicated, IAGP | implicated via orthology, IEA based on Dhdds (Dme), Dhdds (Mmu)

Disease: retinitis pigmentosa 59
A retinitis pigmentosa that has material basis in mutation in the DHDDS gene on chromosome 1p36.11.
Identifier: DOID:0110352
Synonyms: retinitis pigmentosa type 59; RP59
Parent terms: is a autosomal recessive disease; is a retinitis pigmentosa
